Organism: Caenorhabditis elegans
Source: WormBase anatomy annotations

Genes expressed here (5):
- egl-18 (Putative transcription factor egl-18): WBPaper00004833
- elt-6 (Transcription factor elt-6): WBPaper00004833
- hcp-3 (Histone H3-like centromeric protein hcp-3): uncertain, WBPaper00005281
- hlh-2 (Helix-loop-helix protein hlh-2): WBPaper00002826
- nhr-2 (Nuclear hormone receptor family member nhr-2): uncertain, WBPaper00002779

Genes expressed here: WBPaper00040986 (21):
- B0310.2 (C2H2-type domain-containing protein;Putative zinc finger protein B0310.2)
- C25D7.10 (TPT domain-containing protein)
- ceh-21 (Homeobox protein ceh-21)
- ceh-41 (Homeobox domain-containing protein)
- ceh-6 (Homeobox protein ceh-6)
- cep-1 (Transcription factor cep-1)
- dhhc-10 (Palmitoyltransferase)
- die-1 (C2H2-type domain-containing protein)
- dpl-1 (Transcription factor dpl-1)
- dpy-31 (Zinc metalloproteinase dpy-31)
- egl-27 (Egg-laying defective protein 27;GATA-type domain-containing protein)
- F21D5.9 (C2H2-type domain-containing protein)
- fkh-4 (Forkhead box protein fkh-4)
- gadr-1 (pseudo)
- lin-11 (Protein lin-11)
- lin-26 (Transcription factor lin-26)
- moe-3 (CCCH-type zinc finger protein moe-3)
- myrf-2 (Myelin regulatory factor homolog 2, N-terminal)
- pbrm-1 (Bromo domain-containing protein;HMG box domain-containing protein)
- saeg-2 (Suppressor of activated egl-4 protein 2)
- sup-37 (C2H2-type domain-containing protein)

Structure: ABarappaa
embryonic cell
Identifier: WBbt:0006662
Parent terms: is a embryonic cell
